# hydrogen sulfide metabolic process

Organism: Mus musculus
Source: Gene Ontology annotations
Aspect: biological process
Evidence codes: ISO sequence orthology

The chemical reactions and pathways involving hydrogen sulfide, H2S.

Genes annotated directly (1):
- Ethe1 (ethylmalonic encephalopathy 1): involved in, ISO

Further genes annotated to more specific terms (3):
- Cbs (cystathionine beta-synthase)
- Cth (cystathionine gamma lyase)
- Mpst (mercaptopyruvate sulfurtransferase)

Identifier: GO:0070813
Synonyms: hydrogen sulfide metabolism; hydrogen sulphide metabolic process; hydrogen sulphide metabolism
Parent terms: is a sulfur compound metabolic process
Child terms with annotated genes: hydrogen sulfide biosynthetic process (3)
